Organism: Homo sapiens
Source: Enrichr library Rummagene signatures
Set type: gene sets mined from supplementary tables of open-access papers
Resource: https://rummagene.com/

Labelled up (10):
AKT3, CA4, CCDC146, CDCA7, NFXL1, PDE3B, PRMT2, RTKN2, SCAPER, SYNM

Gene list: PMC9503228-12916 2022 2514 MOESM9 ESM.xlsx-RNA DOWN METH UP NO FILTER-Gene
Study: PMC9503228
